Gene set: hsa-miR-761
Species: Homo sapiens
Database: Harmonizome dataset TargetScan Predicted Nonconserved microRNA Targets
Description: microRNA 761. microRNAs (miRNAs) are short (20-24 nt) non-coding RNAs that are involved in post-transcriptional regulation of gene expression in multicellular organisms by affecting both the stability and translation of mRNAs. miRNAs are transcribed by RNA polymerase II as part of capped and polyadenylated primary transcripts (pri-miRNAs) that can be either protein-coding or non-coding. The primary transcript is cleaved by the Drosha ribonuclease III enzyme to produce an approximately 70-nt stem-loop precursor miRNA (pre-miRNA), which is further cleaved by the cytoplasmic Dicer ribonuclease to generate the mature miRNA and antisense miRNA star (miRNA*) products. The mature miRNA is incorporated into a RNA-induced silencing complex (RISC), which recognizes target mRNAs through imperfect base pairing with the miRNA and most commonly results in translational inhibition or destabilization of the target mRNA. The RefSeq represents the predicted microRNA stem-loop. [provided by RefSeq, Sep 2009] (NCBI Entrez Gene Database, 100313892)
Link: http://www.targetscan.org/cgi-bin/targetscan/vert_70/targetscan.cgi?mirg=hsa-miR-761
Set type: microRNA
Association: target gene-microRNA associations predicted using nonconserved miRNA seed sequences
Measurement: association by computational motif search

Genes (703):
ARHGAP17 RPL37 KRTAP10-11 ACSL1 ZNFX1 NYAP2 ENAH TEK RFESD UHMK1 MAP9 RAB6C IKBKB MMS19 PABIR1 OPRK1 KLK10 PRR23B UBL4B SETDB2 TMED5 FAABTP ARHGAP6 ZNF782 INO80C
PTAR1 HOXA3 HYI RBM34 APCDD1L TAFA4 UNC13C SNX12 RIPOR2 ST6GALNAC1 RAB3GAP2 ZNF341 CIMAP1C PGGT1B KCNMB4 VDR C1orf226 PRIMA1 PSMD10 ZNF564 CBR4 AOPEP SLC6A13 ZNRF2 PNPLA2
GLOD5 ARHGEF10 TMSB4Y UTS2B ATP1A4 HMGN4 TIMMDC1 GPATCH1 NDUFC2 TMEM127 SLC6A2 TNFSF10 THAP11 SLC7A6OS GLYAT APOL3 DBNDD1 STK32B ZNF326 PSD4 GATD3 ANKLE1 IBA57 SLC22A11 ZNF488
C15orf32 CAPN11 IMP4 HDAC1 NDUFAF3 MYDGF ZMYM1 PITHD1 KRTAP1-5 DHRS12 ALDH1B1 YBEY SYT15 LSMEM1 GSTZ1 OPA3 HTR3E HIP1 TMPRSS2 MTCL2 ARFGEF2 KIF4B CHRNE CEACAM4 SEPTIN4
UGT2A2 BAX SMARCC2 CEP85 CYB5D2 LURAP1 CTSS MFSD6L DAPK2 ZNF780A PRICKLE4 GYPC DSCR4 SGCA MT3 KRTAP2-1 GPA33 CHRNA10 ZFP82 PRDM10 NALF1 PTH1R FEM1A RIN1 NOS3
PDE5A TMTC4 GALNT10 CCDC134 MBLAC2 PFAS FKBP10 TRAF5 CUBN COMT RECQL5 CCDC42 AEBP1 NT5DC1 KIF16B UBALD2 KIFC2 KRTAP2-2 SARM1 UGT2A1 ZNF33B GRIN2A METTL13 GPR6 SNHG28
CEACAM21 NSFL1C SERPINA1 PLEKHO2 UBR3 FGF1 NUAK2 INHBC REEP4 CRACR2A TXNL4B ETS1 GPKOW FOXP1 SMYD5 ITGAL ACP3 F8 SOCS2 TTLL1 ASTN1 MAP6 UGGT2 TBC1D17 BIRC7
LFNG ACVRL1 CELF5 MTR CDC25B XBP1 CARINH RNF5 SOCS5 CARTPT TRIM59 ZC3H4 SLC16A10 PPP1R8 SLC35F2 MLXIP MISP ZKSCAN3 RIPPLY3 TTC39B RGS22 MFAP4 GCFC2 NADK BTBD1
RBM20 SRRM3 SEMA4F PADI2 MED10 DLGAP1 ESPNL NMB NECTIN1 IL33 RPH3A RAB3GAP1 NHLRC3 PWWP2A FAM234A PVRIG CLDN5 DFFB TMEM14A ALDH3A1 LAMTOR3 CCDC57 ACP2 KRT5 DOK2
CYTH2 COL4A3 MAGEB2 BBS4 JAG1 PPP1R1A P2RY2 SUSD1 MXRA8 TTC38 KLLN TGM4 CAND1 DIDO1 ADGB SKA1 SYT12 SH2D5 RBX1 CDC14A EXOC2 PEX10 SLC20A1 NT5DC3 ZNF33A
DGKG SPIRE1 LRTM2 ALS2 TTC27 TNFAIP1 C2CD2L SNX24 FAM131A BRAP GIT2 SLC13A1 PROP1 PLBD2 CDR2L SAR1A SNAPC4 STK26 TASOR CNIH1 LTF WFDC5 IPO7 FBLIM1 ZNF214
GLIPR2 COL4A6 CEP44 DGCR6 RXFP2 IHO1 CLDN23 ASF1B CAPNS1 NDUFAF4 GRAPL ARL6IP6 DGCR6L TBPL1 TSEN2 RSAD1 ASXL1 MAGEB4 TYMSOS RNASE6 MED15 WNT8B LYSMD2 RNF8 MAP3K14
UBQLNL GLYCTK PLSCR4 CNKSR2 NAGPA ARHGAP10 DDX11 TMEM216 MYO15A PMVK PARP14 PYGO2 HNF1A DGCR2 KRT78 FAM222A WAC TUBB8 PCDH20 ABCC5 TGM2 LRRFIP1 BORCS6 CCDC137 HOPX
ZSCAN30 TMEM245 CHI3L1 SIGMAR1 TMCC2 MAPK3 CBX2 CREBL2 ADGRF2P DOLPP1 RNFT2 ZNF12 SLC6A3 PITPNM2 PRSS16 NTRK3 DERA PDXP COA8 SALL2 CES3 GLE1 DEUP1 HR DBH
OSTC PLK4 ELFN2 CDC42BPB VANGL2 ZNF662 ADPRM EIF4A3 CYB561 PLXNB3 FYRD1 PTAFR PMPCB BCKDHB KCNB1 LSM11 MVB12B POLR2A PDE4A TMPRSS13 QSOX2 AK1 TULP4 TMEM132E SPATA13
MXRA5 PGRMC2 IP6K1 NCKAP1 CERK KCNN1 TMPPE SIT1 KCTD15 CPXM2 LRP4 SORBS1 GCNT3 NAA11 UBE2D4 MARVELD1 USP15 RPIA SLC36A1 RNF169 RIMBP2 BTN2A1 GINS3 CD38 ABCB10
MAFF LEKR1 FBXO25 ENTREP3 PADI1 FOXI2 ERP29 TYRO3 ARHGAP42 DHX8 OAS2 SLC13A3 TTYH2 PRXL2C UFM1 JAML MAPK1 SLC12A6 POU2AF1 ZDHHC7 ATP6V1E1 TLR5 CBX3 PCYOX1 APOD
SETD5 TDRKH TRDN FAM220A SLC25A6 TMEM258 SLC1A5 NR4A3 TRIAP1 CYRIB GID8 VGLL2 ALPK2 TRPC5 LAIR1 CALB2 OXR1 ADAR PURB AKR1C2 PUM1 TDRD1 ZNF69 SLC52A3 FBP1
RGS16 ZNF749 RBM14 RNF115 P2RY8 CCDC144NL TRIP6 DNM1 SLC25A42 NXNL2 MIMS1 CEND1 VPS26A FOSL2 SLC22A15 RGSL1 SYNJ2 PRDM4 HAMP BHLHE40 ESR1 RGS9 TLDC2 EEF1A1 MED19
COA7 ARHGAP18 GPR26 TMEM43 SHROOM3 SLC4A8 RAB6D GPLD1 TUT4 FCRL1 IFNAR1 SLC1A4 NOMO1 ATP6V1C2 LOC389831 COG5 ATG7 GABARAP PDK2 TMEM18 PHF20L1 NSRP1 ARHGEF3 ATM PHACTR3
PTPN18 GARRE1 FERMT3 SLC60A1 ZNF839 ACSBG2 NOMO3 SYNCRIP PDXK CLSTN1 PROK1 C11orf21 ING1 EXOC3-AS1 LRRC14 FBXO17 GPX4 PAPOLG DCTN4 PDE11A HPS4 FAM91A1 PEBP1 PLXNA4 SPNS2
PODN GYPE QKI SERPIND1 RNF214 ROR2 FAM161B PLXDC1 USP20 INTS7 TP53TG3C ISCU ERC1 NISCH COL4A5 PID1 COLGALT1 ATPAF1 MRPS25 QTRT2 RAB3B NRG4 DNAAF8 TRAF1 KCNK10
NFIA SCP2 ATP2A3 SIN3A LPAR3 IL3 SLITRK3 TGIF2LY HAGH DNAJB9 HCLS1 ATF7IP2 USP19 MRPL30 LRCH1 IGF1 TAFA2 ZNF443 DPYSL5 ZNF799 ERC2 WWOX LCT EDRF1 SFMBT1
PDE4DIP ADSS2 AHDC1 LINC02874 ACAT1 PTK6 FBXO32 ZNF2 ARNT2 GNAO1 RAD51D COL6A3 TRA2B MIEF2 TIGD5 AK8 DEDD2 CLRN1 ZSCAN23 MCUR1 TARM1 LPIN2 ARHGAP35 SAMD10 B3GNT4
BAAT PHOX2B BANP BEND2 EMCN SMLR1 KCNJ5-AS1 KRTAP5-4 CDIPT POTEM SMDT1 TSPYL6 OTOR KIAA0232 CPSF2 HOXC4 TTLL12 PTPN5 KBTBD12 CCNT2 C1orf210 EPS8L2 CKAP5 HAP1 SLC11A1
B4GALT2 DEFB119 SNX20 RASL12 FAM163A TGOLN2 GRIK2 KIAA1549 AP3B1 FZD3 MYT1L ACOXL CFAP90 PCOLCE2 ALOX12 MS4A2 HDHD5 LY75-CD302 NUSAP1 DHRS4L1 SRSF7 AQP8 ARHGAP1 SLC9C1 ACAA1
NCAN ZHX3 ZNF10 CRIP2 PARP16 WSB2 OCRL UBE4B ACER3 ZCCHC3 CWF19L1 NVL BHMT2 TMEM101 CCN5 MIEF1 NRXN3 GYPB CMBL MAP3K4 CD302 LARP1B TRAF7 DDX52 TAOK3
SLC25A44 FOXD4L1 ADAMTS19 LONRF3 LANCL3 RMND5B TRAK1 PPP1R16B RNASE1 COG2 TK2 MMAB USP22 RIPPLY1 NIPAL4 SCN3A COA3 ARSB SSX2IP SEMA5A DOK7 SLAIN2 SCAMP4 CD27 RGS7BP
MAGI3 PRTG TMEM87A
